nephronophthisis 1
Caenorhabditis elegans, Alliance of Genome Resources disease annotations

A nephronophthisis that has material basis in homozygous or compound heterozygous mutation in or deletion of the NPHP1 gene on chromosome 2q13.

Identifier: DOID:0111112
Synonyms: juvenile nephronophthisis; juvenile nephronophthisis 1; Nephronophthisis, Familial Juvenile; NPH1; NPHP1; type 1 nephronophthisis
Parent terms: is a nephronophthisis
Evidence codes: IEA electronic annotation

Associated genes (1):
- nphp-1 (Nephrocystin-1-like protein): implicated via orthology, IEA based on NPHP1 (Hsa), Nphp1 (Mmu)
